Organism: Homo sapiens
Source: miEAA, NPInter mature

microRNAs (31):
- hsa-miR-217-5p
- hsa-miR-3187-3p
- hsa-miR-141-3p
- hsa-miR-570-3p
- hsa-miR-128-3p
- hsa-miR-3183
- hsa-miR-130a-3p
- hsa-miR-200a-3p
- hsa-miR-193b-3p
- hsa-miR-532-3p
- hsa-miR-23a-3p
- hsa-miR-7-2-3p
- hsa-miR-4261
- hsa-miR-449c-3p
- hsa-miR-190a-5p
- hsa-miR-302c-3p
- hsa-miR-193a-3p
- hsa-miR-3143
- hsa-miR-26b-3p
- hsa-miR-1284
- hsa-miR-7-1-3p
- hsa-miR-190b-5p
- hsa-miR-578
- hsa-miR-503-3p
- hsa-miR-145-3p
- hsa-miR-27b-3p
- hsa-miR-23b-3p
- hsa-miR-758-3p
- hsa-miR-34b-3p
- hsa-miR-27a-3p
- hsa-miR-1237-3p

microRNA set: CXCL2
